Organism: Homo sapiens
Source: Harmonizome dataset PFOCR Pathway Figure Associations 2023
Set type: pathway

Genes (10):
- TRADD (TNFRSF1A associated via death domain)
- IRAK4 (interleukin 1 receptor associated kinase 4)
- TRAF5 (TNF receptor associated factor 5)
- RELB (RELB proto-oncogene, NF-kB subunit)
- MYD88 (MYD88 innate immune signal transduction adaptor)
- TIRAP (TIR domain containing adaptor protein)
- SYK (spleen associated tyrosine kinase)
- IRAK1 (interleukin 1 receptor associated kinase 1)
- TRAF6 (TNF receptor associated factor 6)
- TRAF2 (TNF receptor associated factor 2)

Gene set: PMC3166203__F10
Different ways to activate NFKB (Pathway Figure Optical Character Recognition, )
Study: PMC3166203
Link: https://pfocr.wikipathways.org/figures/PMC3166203__F10.html
